# PITX3 (paired like homeodomain 3)

Organism: Homo sapiens
Source: ChEA3 tissue library, urinary
Content: genes co-expressed with the factor in samples of this tissue

Co-expressed genes (300):
NKX2-5, MPP2, CDC25A, NT5C3B, CDX2, GBX1, RNF40, RPS2, FZD9, MCM2, HDHD5, ZNF689, LBX1, RAC3, BARHL2, SPINK2, PDXP, SNRPB, NPAS1, NEUROG2, FEN1, BRSK2, ZNF768, RFC2, COPS3,
DLX4, CKB, CERS1, GRK6, GATA4, RNASEH2A, ABT1, DPYSL5, DHFR, HOXD13, RPA2, GLO1, ENO1, C1QBP, XRCC6, SNAP47, SYT3, CCT7, GEMIN4, MCM7, DIRAS1, GLA, HAND1, RP11-452G18.2, UBE2S,
CDC45, JPH3, PTF1A, DCTPP1, PUSL1, RIMS4, CDT1, PRMT5, WNT10B, EIF4A3, DEAF1, SSRP1, SNCB, PARP1, VAX2, NME4, NKX2-8, PAGR1, MRPL12, SENP3, USP39, EPOP, MIF, EFTUD2, TRAP1,
BIRC5, RPL8, RPS2P46, RPA1, TIMM17B, FARSA, NKX3-2, DRG1, SLAIN1, EEF2, NME1, YDJC, CDC6, REEP2, ALYREF, POP7, ASF1B, MTHFD1, NAA10, PCGF6, RDM1, MLST8, BYSL, HTR6, PPP4C,
DHX30, RFC5, TAF5, C19orf81, MCM6, CHAF1A, RANBP1, MRM3, TIPIN, MCM3, NHP2, CCT3, MCM10, FKBPL, NOC2L, CCT4, UBE2O, TCP1, CILP2, TEDC2, NCAPH, BHLHE23, KLHDC3, CENPU, MRPL37,
ACLY, SP9, ESS2, RPS10, TMEM121, LSM4, NABP2, FBL, RRP7A, INTS14, FTLP12, MRPS34, URAD, ALDH18A1, DMRTA2, DARS2, TIGD3, NCAPD3, MYBL2, ATAD3A, ALKBH1, AGBL5, RP11-251G23.2, EIF3I, POLA2,
ELP5, EN2, RRM1, HIRIP3, SAE1, LHX2, NUP205, TUBG1, ADISSP, RADX, CD2BP2, DAXX, NT5C1A, ARHGDIG, ART5, PEF1, UBL7, TEX36, GMNN, SNRNP40, MAD2L2, TCOF1, HMX3, POLD1, IGF2BP1,
GATA6, CRYGD, CBX2, PFAS, UBE2M, PREB, PRPS1, NPPC, NKRF, CDC23, GINS2, EXO1, PRRT4, MCMBP, ZWINT, MPI, ENTREP3, ALX4, ICMT, RCC1, IGKV1OR1-1, DNAAF3, PRC1, EIF3B, TMEM106C,
HDAC3, XTBD1, ILF2, XRCC3, LAS1L, SMOC1, PPP5C, LAGE3, NUP133, SCML2, MAZ, ALKBH5, HDDC3, DCLRE1B, TARS2, SIX1, BCL2L12, CENPV, CDCA5, PYCR1, PCMT1, RPS2P55, NOLC1, DPF1, NTMT1,
TPI1, STIP1, FOXG1, GTF3C5, DTL, RPL27, TCF24, GTF3C1, CTB-50L17.10, KHSRP, RANGAP1, KATNA1, TOMM40, PRELID1, SNRPD3, DNAAF5, RPL36A, KATNB1, LINC02693, THAP7, PPIH, MCM4, RACK1, TOP3A, SGTA,
ORC1, CDK4, MTFP1, DNAJC8, ELOVL4, APRT, MKS1, JMJD4, LRWD1, C9orf40, CCDC140, HPRT1, SPEM1, ABCF2, CDC34, NLE1, RUVBL2, ZNF511, ZNF503, FRAT2, RP11-927P21.9, SAAL1, POLR3H, SNRPA1, SLBP,
EIF5A, DVL2, LLGL1, RAN, NCAPD2, LRR1, BCRP7, ERAL1, PCNA, SMARCB1, PES1, NPM3, THOP1, SNRPA, TRIP13, ZNF48, MRTO4, RAD54L, RPRML, EDC3, AURKB, BARX1, RNF187, LMNB1, PMPCA
